Gene set: kinesin binding
Species: Homo sapiens
Database: Harmonizome dataset GO Molecular Function Annotations 2015
Description: Interacting selectively and non-covalently and stoichiometrically with kinesin, a member of a superfamily of microtubule-based motor proteins that perform force-generating tasks such as organelle transport and chromosome segregation. (Gene Ontology, GO_0019894)
Link: http://amigo.geneontology.org/amigo/term/GO:0019894
Set type: molecular function

Genes (32):
ARPC2, KIF1B, SYBU, KLC2, LRP8, MAPK8IP2, KCNC1, IFT88, ATCAY, NEFH, SPAG9, SPTBN5, SNCA, AP1AR, CIMAP3, NEK6, ARHGEF10, KTN1, KLC3, KIFAP3, PRC1, PLEKHM2, KIF18B, AP1G1, JAKMIP1,
TOR1A, MAPK8IP1, MAPK8IP3, KIFBP, ACTB, CROCC, CLSTN1
